Organism: Homo sapiens
Source: Harmonizome dataset Reactome Pathways 2014
Set type: pathway

Genes (52):
- TIMM9 (translocase of inner mitochondrial membrane 9)
- SLC25A6 (solute carrier family 25 member 6)
- MTX2 (metaxin 2)
- GRPEL1 (GrpE like 1, mitochondrial)
- TOMM22 (translocase of outer mitochondrial membrane 22)
- TIMM23 (translocase of inner mitochondrial membrane 23)
- SLC25A12 (solute carrier family 25 member 12)
- TOMM5 (translocase of outer mitochondrial membrane 5)
- TIMM17B (translocase of inner mitochondrial membrane 17B)
- GFER (growth factor, augmenter of liver regeneration)
- TOMM7 (translocase of outer mitochondrial membrane 7)
- TIMM21 (translocase of inner mitochondrial membrane 21)
- HSCB (HscB mitochondrial iron-sulfur cluster cochaperone)
- ATP5MC1 (ATP synthase membrane subunit c locus 1)
- DNAJC19 (DnaJ heat shock protein family (Hsp40) member C19)
- TIMM22 (translocase of inner mitochondrial membrane 22)
- PAM16 (presequence translocase associated motor 16)
- HSPD1 (heat shock protein family D (Hsp60) member 1)
- FXN (frataxin)
- COX17 (cytochrome c oxidase copper chaperone COX17)
- TIMM8A (translocase of inner mitochondrial membrane 8A)
- MTX1 (metaxin 1)
- TIMM10 (translocase of inner mitochondrial membrane 10)
- SAMM50 (SAMM50 sorting and assembly machinery component)
- TIMM17A (translocase of inner mitochondrial membrane 17A)
- TIMM10B (translocase of inner mitochondrial membrane 10B)
- BCS1L (BCS1 ubiquinol-cytochrome c reductase complex chaperone)
- TOMM40 (translocase of outer mitochondrial membrane 40)
- TAFAZZIN (tafazzin, phospholipid-lysophospholipid transacylase)
- TOMM20 (translocase of outer mitochondrial membrane 20)
- CHCHD4 (coiled-coil-helix-coiled-coil-helix domain containing 4)
- TIMM8B (translocase of inner mitochondrial membrane 8 homolog B)
- PMPCA (peptidase, mitochondrial processing subunit alpha)
- PMPCB (peptidase, mitochondrial processing subunit beta)
- SLC25A4 (solute carrier family 25 member 4)
- HSPA9 (heat shock protein family A (Hsp70) member 9)
- ATP5F1B (ATP synthase F1 subunit beta)
- LDHD (lactate dehydrogenase D)
- ATP5F1A (ATP synthase F1 subunit alpha)
- CS (citrate synthase)
- TIMM44 (translocase of inner mitochondrial membrane 44)
- TOMM6 (translocase of outer mitochondrial membrane 6)
- COQ2 (coenzyme Q2, polyprenyltransferase)
- ACO2 (aconitase 2)
- VDAC1 (voltage dependent anion channel 1)
- IDH3G (isocitrate dehydrogenase (NAD(+)) 3 non-catalytic subunit gamma)
- SLC25A13 (solute carrier family 25 member 13)
- TOMM70 (translocase of outer mitochondrial membrane 70)
- TIMM13 (translocase of inner mitochondrial membrane 13)
- TIMM50 (translocase of inner mitochondrial membrane 50)
- CYC1 (cytochrome c1)
- GRPEL2 (GrpE like 2, mitochondrial)

Gene set: Mitochondrial protein import
Link: http://www.reactome.org/PathwayBrowser/#/R-HSA-1268020
